# ASIC1

Organism: Homo sapiens
Source: Harmonizome dataset Pathway Commons Protein-Protein Interactions
Set type: interacting protein
Association: protein-protein associations from low-throughput or high-throughput protein-protein interaction data
Measurement: association by data aggregation

acid sensing (proton gated) ion channel 1. This gene encodes a member of the acid-sensing ion channel (ASIC) family of proteins, which are part of the degenerin/epithelial sodium channel (DEG/ENaC) superfamily. Members of the ASIC family are sensitive to amiloride and function in neurotransmission. The encoded proteins function in learning, pain transduction, touch sensation, and development of memory and fear. Alternatively spliced transcript variants have been described. [provided by RefSeq, Feb 2012] (NCBI Entrez Gene Database, 41)

Genes (6):
- PICK1 (protein interacting with PRKCA 1)
- ATXN3 (ataxin 3)
- STOML1 (stomatin like 1)
- PRKACA (protein kinase cAMP-activated catalytic subunit alpha)
- STOM (stomatin)
- ASIC2 (acid sensing ion channel subunit 2)

Link: http://www.ncbi.nlm.nih.gov/gene/41
